# NFXL1 (nuclear transcription factor, X-box binding like 1)

Organism: Homo sapiens
Source: ChEA3, Enrichr query co-occurrence library
Content: the 300 genes that most often appear with the factor in gene lists submitted for enrichment analysis

Co-occurring genes (298):
NCOA3, HOOK2, EGR1, POLR1B, AURKB, BHLHE40, EPRS1, PDPK1, LRIG1, PKN1, POLR1G, DDR2, PRNP, SGK1, MTHFD2, DUSP6, HOOK3, FLNB, THBS1, ITM2C, HOOK1, CHEK2, PXDN, FOS, CTSC,
PIGU, NFKBIZ, DUSP12, ATF3, CISD2, MYC, PSAT1, VSIG2, SERPINB8, JUN, HHAT, CXCL10, ASNS, FNDC3A, FEM1C, PHGDH, DNPEP, DDIT3, SLC7A5, PITRM1, RGS2, CHD6, ABCA1, RBM47, PHLDA1,
TXNIP, GDF15, PRKCSH, TRAF3, COLEC11, TCF7L2, JMJD1C, NIBAN1, ARID5B, GPT2, DHX15, FNDC3B, VCAN, CTDSP2, NFIL3, KLF6, DDIT4, PMAIP1, IRS2, IFRD1, MTUS1, HMOX1, SRCAP, SLC38A2, FANCA,
TRIB1, VEGFA, MCM6, DST, NOP58, DLEC1, HSPA5, SLC7A11, CEBPB, IER3, PTBP2, UGCG, DDX21, XPOT, CITED2, DPYSL2, SHMT2, BCLAF1, HECA, MARCKS, CDKN1A, PPP1R15A, PCDHB16, DNAJB9, BAZ1A,
CELSR1, TFRC, LCOR, MBNL1, TSC22D3, OSBPL8, NAMPT, TRIB3, GNL3, MKI67, CHD9, TNFAIP3, STAT1, LONP1, WDR43, SKIL, SLC7A1, CREB5, IFIT2, CD44, SYNCRIP, FADS1, CBLB, FMNL2, SPRED1,
ITGA6, NLRP6, ENC1, SLC3A2, PTGS2, NOL6, CPEB4, ZFP36L1, SMC4, MXD1, MTHFD1L, SGK3, NRIP1, CLIC4, DMTF1, ARRDC3, MORC3, ECT2, DUSP5, PLPPR3, FN1, BTG2, ERRFI1, NCAPG, NRP1,
SOCS2, TOP2A, PAG1, CD36, GPAT3, AARS1, OXR1, PFKFB3, SNX10, NCOA7, PELI1, HELLS, GCA, ASPH, CCNG2, RRM2, MAFF, FNBP1L, TGIF1, ETS2, GFPT1, ANXA1, DHRS3, TGFBI, RB1CC1,
B3GNT2, GTPBP4, MIS18BP1, IQGAP2, JAG1, AXL, ATP2B1, ALCAM, AHNAK, NOP56, KLF4, LYAR, RRP1B, JARID2, GADD45B, AHCTF1, FOXP1, GADD45A, PHIP, MAP3K1, ITGA4, BMAL1, MBD1, AHR, HIF1A,
BCL6, LMNB1, MAFB, NUCB2, HERPUD1, DAB2, LARP4, NFAT5, EFNA2, NABP1, HNRNPU, EZH2, MLF2, ANLN, SLC1A4, PLK2, SLC4A7, ATAD2, TNFRSF21, MARCKSL1, CDK6, POPDC1, SOAT1, ZFP36, ADM,
BRCA1, PCK2, UHRF1, FOXN2, CENPE, SIRT1, RBBP8, ETV5, STRBP, TRIM33, ITPR1, PNPT1, RHOB, BRWD1, SMC2, RTN4, TET2, CHD7, RIGI, PTPN12, PDE3B, JMY, INTS6, DLGAP5, SMIM29,
FABP5P1, MELTF, PSIP1, TENT5A, KLF10, JAK2, RBM39, PUS7, FOSL2, SINHCAF, CCND1, SLC38A1, MAP3K8, CEMIP2, ADGRL2, MCM7, MPHOSPH6, RRAS2, NETO2, DUSP4, HYOU1, SLC39A10, PLXDC2, NDRG1, MCM4,
SLC25A21, BAZ2B, CASP3, TNS3, MYH10, DEK, RNF213, NAP1L1, STK17B, FKBP5, NR3C1, KDM5B, ITGAV, NFIA, TMED5, TMPO, HOMER2, NIPBL, CHD1, HBEGF, ISG20, BTG1, SOAT2
